microRNA set: GO0004198 calcium dependent cysteine type endopeptidase activity
Species: Rattus norvegicus
Database: miEAA, miRWalk GO mature

microRNAs (10):
rno-let-7e-5p, rno-miR-101a-3p, rno-miR-101b-3p, rno-miR-132-3p, rno-miR-21-5p, rno-miR-290, rno-miR-301a-3p, rno-miR-34a-5p, rno-miR-382-5p, rno-miR-7a-5p
